Relations of Homo sapiens MAPK8 in MSigDB transcription factor motif sets, through Pathway Commons

MAPK8 has its expression controlled by FOXO4; GFI1; PRRX2.